Organism: Xenopus laevis
Source: Gene Ontology annotations
Aspect: cellular component
Evidence codes: IDA direct assay; IEA electronic annotation; ISS sequence or structural similarity

Genes annotated directly (5):
- uhrf1.S (ubiquitin-like with PHD and ring finger domains 1 S homeolog): located in, ISS
- h1-0.S (H1.0 linker histone S homeolog): is active in, IDA PMID:28475873
- dnmt1.L (DNA methyltransferase 1 L homeolog): is active in, ISS
- suv39h1.L (suppressor of variegation 3-9 homolog 1 L homeolog): is active in, ISS
- dnmt1.S (DNA methyltransferase 1 S homeolog): is active in, ISS

Genes annotated directly: located in, IEA (11):
cbx1.L, cbx5.L, sall1.L, sall4.L, bend3.S, bend3.L, sall1.S, cbx3.L, cbx3.S, cbx1.S, cbx5.S

Further genes annotated to more specific terms (5):
baz2a.L, cenpc.L, hells.L, incenp.L, lrwd1.L

GO term: heterochromatin
A compact and highly condensed form of chromatin that is refractory to transcription.
Identifier: GO:0000792
Synonyms: transcriptionally inactive chromatin; transcriptionally silent chromatin
Parent terms: is a chromatin
Child terms with annotated genes: pericentric heterochromatin (5); rDNA heterochromatin (1)
